# C9orf47

Organism: Homo sapiens
Source: miEAA, NPInter mature

microRNAs (4):
hsa-miR-196a-3p hsa-miR-7-1-3p hsa-miR-4272 hsa-miR-369-3p
